snRNA modification
Canis lupus familiaris, Gene Ontology annotations

The covalent alteration of one or more nucleotides within snRNA, resulting in a change in the properties of the snRNA.

Identifier: GO:0040031
Parent terms: is a RNA modification; is a snRNA processing
Child terms with annotated genes: snRNA pseudouridine synthesis (3); snRNA methylation (1); snRNA (adenine-N6)-methylation (2)
Aspect: biological process
Evidence codes: IBA biological aspect of ancestor; IEA electronic annotation

Genes annotated directly (1):
- MEPCE (methylphosphate capping enzyme): involved in, IBA; IEA

Further genes annotated to more specific terms (6):
LARP7, METTL16, DKC1, METTL4, NHP2, NOP10
